# cytosolic proteasome complex

Organism: Macaca mulatta
Source: Gene Ontology annotations
Aspect: cellular component
Evidence codes: IEA electronic annotation

A proteasome complex found in the cytosol of a cell.

Genes annotated directly (1):
- UBQLN4 (ubiquilin 4): colocalizes with, IEA

Identifier: GO:0031597
Parent terms: is a proteasome complex; part of cytosol
